microRNA set: Toll-like receptor 4 binding (GO:0035662)
Species: Homo sapiens
Database: miEAA, GO Annotations indirect mature

microRNAs (108):
hsa-miR-378a-5p, hsa-miR-4252, hsa-miR-1204, hsa-miR-608, hsa-miR-197-5p, hsa-miR-6748-5p, hsa-miR-1285-3p, hsa-miR-6847-5p, hsa-miR-3132, hsa-miR-6787-3p, hsa-miR-4667-5p, hsa-miR-612, hsa-miR-5189-5p, hsa-miR-92b-3p, hsa-miR-7158-3p, hsa-miR-24-3p, hsa-miR-330-5p, hsa-miR-588, hsa-miR-6745, hsa-miR-18a-3p, hsa-miR-203b-3p, hsa-miR-6836-3p, hsa-miR-4652-5p, hsa-miR-363-5p, hsa-miR-6736-3p,
hsa-miR-4651, hsa-miR-8089, hsa-miR-125b-5p, hsa-let-7b-5p, hsa-miR-92a-3p, hsa-miR-4755-3p, hsa-miR-6791-3p, hsa-miR-661, hsa-miR-132-5p, hsa-miR-363-3p, hsa-miR-3907, hsa-miR-1293, hsa-miR-6766-5p, hsa-miR-4635, hsa-miR-6790-3p, hsa-miR-5001-3p, hsa-miR-6849-3p, hsa-miR-5571-5p, hsa-miR-32-5p, hsa-miR-6860, hsa-miR-125a-3p, hsa-miR-6778-3p, hsa-miR-196a-3p, hsa-miR-6512-3p, hsa-miR-6829-3p,
hsa-miR-98-5p, hsa-miR-3187-3p, hsa-miR-3187-5p, hsa-miR-3144-5p, hsa-miR-6890-3p, hsa-miR-8086, hsa-miR-25-3p, hsa-miR-766-3p, hsa-miR-367-3p, hsa-miR-6720-5p, hsa-miR-8065, hsa-miR-5586-3p, hsa-miR-1915-3p, hsa-miR-764, hsa-miR-6810-5p, hsa-miR-6769b-5p, hsa-miR-4701-5p, hsa-miR-4325, hsa-miR-7110-5p, hsa-miR-3157-5p, hsa-miR-637, hsa-miR-4483, hsa-miR-5691, hsa-miR-4257, hsa-miR-4435,
hsa-miR-4679, hsa-miR-3194-3p, hsa-miR-6732-5p, hsa-miR-3155b, hsa-miR-6752-5p, hsa-miR-939-3p, hsa-miR-7155-5p, hsa-miR-1304-3p, hsa-miR-4700-5p, hsa-miR-548s, hsa-miR-196a-5p, hsa-miR-6805-3p, hsa-miR-4726-3p, hsa-miR-6821-3p, hsa-miR-6764-5p, hsa-miR-484, hsa-miR-6756-5p, hsa-miR-6769a-5p, hsa-miR-326, hsa-miR-508-5p, hsa-miR-6840-3p, hsa-miR-1228-3p, hsa-miR-7703, hsa-miR-4680-5p, hsa-miR-3155a,
hsa-miR-4772-3p, hsa-miR-338-3p, hsa-miR-6842-5p, hsa-miR-3191-3p, hsa-miR-1229-5p, hsa-miR-3934-5p, hsa-miR-640, hsa-miR-145-5p
